GO term: histone methyltransferase activity
Species: Xenopus laevis
Database: Gene Ontology annotations
Description: Catalysis of the reaction: S-adenosyl-L-methionine + histone = S-adenosyl-L-homocysteine + methyl-histone. Histone methylation generally occurs on either an arginine or a lysine residue.
Identifier: GO:0042054
Synonyms: histone methylase activity; histone N-methyltransferase activity
Parent terms: is a protein methyltransferase activity; is a histone modifying activity
Child terms with annotated genes: histone H3 methyltransferase activity (40); histone H4 methyltransferase activity (15); histone H2A methyltransferase activity (3)
Aspect: molecular function
Evidence codes: IEA electronic annotation; ISS sequence or structural similarity

Genes annotated directly: enables, IEA (27):
ehmt1.L, ehmt2.L, ezh1.L, ezh1.S, ezh2.L, ezh2.S, nsd1.L, nsd1.S, nsd2.L, nsd3.L, prdm2.L, prdm2.S, prdm6.L, prdm6.S, prmt2.L, setd2.L, setd4.L, setdb1.L, setdb1.S, setdb2.S, setmar.L, smyd2.L, smyd2.S, suv39h1.L, suv39h1.S,
suv39h2.L, suv39h2.S

Genes annotated directly: enables, ISS (8):
prdm13.L, prmt6.S, kmt5a.S, ntmt1.S, ntmt1.L, carm1.S, prmt1.S, kmt5a.L

Further genes annotated to more specific terms (25):
smyd5.L, dot1l.S, kmt5b.L, kmt5c.S, XB5904899.L, setd1b.L, nsd2.S, prmt5.L, smyd1.L, kmt2b.L, kmt2a.S, kmt5b.S, prmt1.L, prmt7.L, kmt2d.L, prmt5.S, fbl.S, setd1a.L, setd1b.S, kmt2a.L, dot1l.L, setd7.L, setd1a.S, kmt2c.S, kmt5c.L
